Organism: Homo sapiens
Source: Human Phenotype Ontology gene annotations

Genes with this phenotype in their diseases (1):
- TPP1: neuronal ceroid lipofuscinosis 2 (OMIM:204500, 2/2)

Phenotype: Reduced tissue tripeptidyl peptidase 1 activity
Activity of tripeptidyl peptidase 1 (TPP1;EC 3.4.14.9) in the tissues below the lower limit of normal. TTP1 activity can be measured in tissues including fibroblasts and leukocytes muscle.
Identifier: HP:6000571
Synonyms: Reduced leukocyte tripeptidyl peptidase 1 activity; Reduced tripeptidyl peptidase 1 activity in cultured fibroblasts
Parent terms: is a Abnormal tissue enzyme concentration or activity
